GO term: negative regulation of microglial cell migration
Species: Mus musculus
Database: Gene Ontology annotations
Description: Any process that stops, prevents or reduces the frequency, rate or extent of microglial cell migration.
Identifier: GO:1904140
Synonyms: down regulation of microglial cell migration; down-regulation of microglial cell migration; downregulation of microglial cell migration
Parent terms: is a negative regulation of glial cell migration; is a regulation of microglial cell migration; is a negative regulation of macrophage migration
Regulates: negatively regulates microglial cell migration
Aspect: biological process
Evidence codes: IEA electronic annotation; IMP mutant phenotype; ISO sequence orthology

Genes annotated directly (2):
- Ptger2 (prostaglandin E receptor 2 (subtype EP2)): involved in, ISO; IEA
- Stap1 (signal transducing adaptor family member 1): involved in, IMP PMID:19100238
